Transcription factor: FLI1 (Fli-1 proto-oncogene, ETS transcription factor)
Species: Homo sapiens
Database: ChEA3 tissue library, other lower GI
Content: genes co-expressed with the factor in samples of this tissue

Co-expressed genes (300):
GIMAP8, ETS1, ARHGEF6, P2RY13, CYBB, MFSD1, IKZF1, EVI2B, MCL1, RAP1B, TNFSF8, GIMAP4, TAGAP, SDCBP, RGS18, GAB3, MS4A4A, RNF145, TLR1, GIMAP6, MMRN1, CCR2, FYB1, SERINC1, PICALM,
BIN2, AFAP1L1, HHEX, CMAHP, CARD8, CREBL2, BNIP2, GPR34, FLT1, CDV3, ZFAND5, RAP2A, CELF2, CSGALNACT1, CYP7B1, ACTR3, CMKLR1, MRC1, GNA13, ADGRF5, MS4A6A, HECA, PTPRC, BZW1, JAK2,
FBXL3, CSGALNACT2, NEK7, EDEM3, AGO4, DDX3X, MARCHF1, SH3GLB1, CYRIA, RABGGTB, MYCT1, ADGRL4, YWHAZ, RAB8B, WIPF1, SUCO, USP12, RNF149, CYLD, KBTBD2, PRKCB, ATP6V1C1, WDR26, PPP3CB, PPP3R1,
MBNL1, KCTD9, CDC50A, CCDC50, MORC3, KDM7A, PJA2, GPCPD1, RASSF5, TBK1, TEK, SEL1L, CD47, LNPEP, S1PR1, UBQLN1, PIK3CA, CYRIB, YPEL2, CDK17, MTMR6, LRRK2, PAFAH1B1, PARP9, MAP3K2,
YME1L1, OGA, CAPZA1, ARPC5, FBXW2, ETV3, PPP4R3B, SARAF, CD86, PRKAR1A, PPP1R15B, SAMD9L, OTUD1, AGPS, PTPN12, VCPIP1, FOXN2, MS4A14, ZNF700, AFF1, NUP50, EGLN1, PPP4R3A, RP2, ATP13A3,
FCHSD2, ELF1, WTAP, STK38L, PROS1, VAPA, AGTPBP1, C9orf72, TNKS2, APAF1, SAMD9, CLEC2D, UHRF2, HBP1, PDCD6IP, FEM1B, CHUK, KIF5B, PLSCR1, WASHC4, STXBP3, MS4A7, FBXO11, TRAPPC8, LBR,
UBE2D3, INPP4A, TGFBR2, ZBTB34, MCMBP, UGCG, LEMD3, SEPTIN10, UBE2J1, RASA2, STRN, SGMS1, HYCC1, INSIG2, IL13RA1, YOD1, PUM2, GOLGA8N, CNOT6L, CD69, GABPA, SLC25A46, LTN1, INTS6L, GNB4,
MSR1, PTPN11, NUP58, TMED7, LRRC70, SOAT1, YES1, IL10RA, FBXL5, SMCHD1, MS4A3, UHMK1, UBA6, LRRC8C, PPTC7, RNF19A, CNOT8, RNF11, AOAH, CEP120, RNF139, PTBP3, WSB1, RAB10, PRKAA1,
MEF2A, STAT1, DOCK2, NUFIP2, RB1CC1, P2RY10, ESYT2, ADGRE4P, SHLD2, ABHD13, BTBD1, DNAJC25-GNG10, IL33, SLC19A2, CALM2, ZNF12, FHIP2A, MEGF9, ZNF655, MCTP1, CD46, USP38, DDX60, DPP8, IREB2,
DNAJC3, CCR1, SLC25A24, ARHGAP12, NCOA3, DYNC1LI2, IFI44, SNX2, HIPK1, DCK, NCK1, EFR3A, HNRNPLL, IBTK, TM9SF2, CSF2RB, G3BP2, TGFBR1, MIS12, DOCK4, ABI1, EPS15, RB1, PPP1R16B, CBFB,
CDKN1B, LCP1, ROCK2, RCHY1, PCGF5, SPAG9, CEPT1, FAM8A1, BIRC2, EVI2A, KLHL2, CD200R1, THAP12, FCGR3B, RBM27, ZDHHC17, EXOC8, ACAP2, MARCHF7, WWP1, DCUN1D1, KITLG, COPB1, TRGC1, RANBP6,
SEPTIN7, PHF10, RAP2C, SNX14, ITCH, ZC3H12C, TMX3, BCL2, AZIN1, HIPK3, NRAS, ARPP19, CREBZF, TBC1D9, ATP8B4, CSNK1G3, HS2ST1, TBCEL, ERBIN, PDE7A, CERT1, RASA1, MBTD1, RBL2, NPEPPS
